# 22q11.2 deletion syndrome

Organism: Homo sapiens
Source: Enrichr library Rare Diseases AutoRIF Gene Lists
Set type: genes associated with a disease
Resource: https://amp.pharm.mssm.edu/geneshot/

Genes (116):
- RET (ret proto-oncogene)
- ARVCF (ARVCF delta catenin family member)
- DROSHA (drosha ribonuclease III)
- MECP2 (methyl-CpG binding protein 2)
- DGCR2 (DiGeorge syndrome critical region gene 2)
- FOXN1 (forkhead box N1)
- PRODH (proline dehydrogenase 1)
- ARSA (arylsulfatase A)
- GABRB3 (gamma-aminobutyric acid type A receptor subunit beta3)
- FGF10 (fibroblast growth factor 10)
- COMT (catechol-O-methyltransferase)
- ZDHHC8 (zDHHC palmitoyltransferase 8)
- CD40 (CD40 molecule)
- C2 (complement C2)
- SHH (sonic hedgehog signaling molecule)
- GSC (goosecoid homeobox)
- AGO2 (argonaute RISC catalytic component 2)
- CXCR4 (C-X-C motif chemokine receptor 4)
- PTH (parathyroid hormone)
- CDKN2A (cyclin dependent kinase inhibitor 2A)
- FOXP3 (forkhead box P3)
- ISL1 (ISL LIM homeobox 1)
- CLTCL1 (clathrin heavy chain like 1)
- RTN4R (reticulon 4 receptor)
- ESS2 (ess-2 spliceosome associated protein)
- BID (BH3 interacting domain death agonist)
- NF1 (neurofibromin 1)
- SRY (sex determining region Y)
- UFD1 (ubiquitin recognition factor in ER associated degradation 1)
- CDC45 (cell division cycle 45)
- C3 (complement C3)
- TF (transferrin)
- CYP26A1 (cytochrome P450 family 26 subfamily A member 1)
- CHD7 (chromodomain helicase DNA binding protein 7)
- SNAP29 (synaptosome associated protein 29)
- HIRA (histone cell cycle regulator)
- TBX2 (T-box transcription factor 2)
- CD5 (CD5 molecule)
- GATA3 (GATA binding protein 3)
- GNB1L (G protein subunit beta 1 like)
- RAN (RAN, member RAS oncogene family)
- MAL (mal, T cell differentiation protein (MAL blood group))
- MRPL40 (mitochondrial ribosomal protein L40)
- STAT3 (signal transducer and activator of transcription 3)
- MED15 (mediator complex subunit 15)
- CDC42 (cell division cycle 42)
- MAPK1 (mitogen-activated protein kinase 1)
- RANBP1 (RAN binding protein 1)
- TXNRD2 (thioredoxin reductase 2)
- SRI (sorcin)
- EYA1 (EYA transcriptional coactivator and phosphatase 1)
- MBP (myelin basic protein)
- DGCR5 (DiGeorge syndrome critical region gene 5)
- ARHGEF1 (Rho guanine nucleotide exchange factor 1)
- TEF (TEF transcription factor, PAR bZIP family member)
- SHF (Src homology 2 domain containing F)
- FGF8 (fibroblast growth factor 8)
- SMCP (sperm mitochondria associated cysteine rich protein)
- TNF (tumor necrosis factor)
- CRK (CRK proto-oncogene, adaptor protein)
- MOK (MOK protein kinase)
- GCM2 (GCM transcription factor 2)
- ZNF74 (zinc finger protein 74)
- ATR (ATR checkpoint kinase)
- NUCLEOLIN (nucleolin multifunctional protein)
- NKX2-5 (NK2 homeobox 5)
- MEF2C (myocyte enhancer factor 2C)
- PAX3 (paired box 3)
- DICER1 (dicer 1, ribonuclease III)
- CRKL (CRK like proto-oncogene, adaptor protein)
- CHAT (choline O-acetyltransferase)
- BCR (BCR activator of RhoGEF and GTPase)
- HP (haptoglobin)
- SCARF2 (scavenger receptor class F member 2)
- COIL (coilin)
- FAS (Fas cell surface death receptor)
- FGFR2 (fibroblast growth factor receptor 2)
- APP (amyloid beta precursor protein)
- PITX2 (paired like homeodomain 2)
- TBX5 (T-box transcription factor 5)
- SLC25A1 (solute carrier family 25 member 1)
- CASR (calcium sensing receptor)
- CRP (C-reactive protein)
- IGF1 (insulin like growth factor 1)
- NODAL (nodal growth differentiation factor)
- CLDN5 (claudin 5)
- CD4 (CD4 molecule)
- DGCR6 (DiGeorge syndrome critical region gene 6)
- GBX2 (gastrulation brain homeobox 2)
- KIT (KIT proto-oncogene, receptor tyrosine kinase)
- PTER (phosphotriesterase related)
- GAN (gigaxonin)
- SEPTIN5 (septin 5)
- IL10 (interleukin 10)
- POLE (DNA polymerase epsilon, catalytic subunit)
- CYP26B1 (cytochrome P450 family 26 subfamily B member 1)
- DGCR8 (DGCR8 microprocessor complex subunit)
- PRKN (parkin RBR E3 ubiquitin protein ligase)
- PRDM1 (PR/SET domain 1)
- USP18 (ubiquitin specific peptidase 18)
- HAND2 (heart and neural crest derivatives expressed 2)
- GATA4 (GATA binding protein 4)
- BMP4 (bone morphogenetic protein 4)
- LZTR1 (leucine zipper like post translational regulator 1)
- IGF2 (insulin like growth factor 2)
- TBX3 (T-box transcription factor 3)
- SMARCB1 (SWI/SNF related BAF chromatin remodeling complex subunit B1)
- TBX1 (T-box transcription factor 1)
- SIX1 (SIX homeobox 1)
- STAR (steroidogenic acute regulatory protein)
- VEGFA (vascular endothelial growth factor A)
- PDCD4 (programmed cell death 4)
- FMR1 (fragile X messenger ribonucleoprotein 1)
- SCT (secretin)
- FOXG1 (forkhead box G1)
- MARCO (macrophage receptor with collagenous structure)
